ZNF780A (zinc finger protein 780A)
Homo sapiens, ChEA3, ARCHS4 co-expression library

Content: the 300 genes whose expression follows the factor's most closely across public RNA-seq samples

Co-expressed genes (300):
ERVW-1, ADAM32, CFAP69, CCDC122, CCDC125, B4GALNT2, FRK, FBXO15, INTU, GADL1, TIGD1, FAM228B, RPAP2, SHISA9, WDPCP, ZNF471, CCDC169, AKR1B15, HTN1, TRAPPC3L, CLN5, WTIP, KIAA1328, TMEM212, APOL4,
ASB3, SPTLC3, ZNF670-ZNF695, MIPOL1, UTS2B, KCNV1, NXNL2, ACOT11, TTC7B, SRD5A1, CAPS2, TEX9, TPH2, ADAMTSL3, FSIP2, MYORG, ODF2L, TMEM182, PCDHA4, CYSLTR1, SULT1B1, TCAF2, ASTN2, POTEC, FGF13,
RASEF, ATP9B, ANKRD20A8P, ZNF562, INO80C, SZT2, IGFL4, FAM47E, ZNF37A, STK33, CYB5R4, ZSCAN30, HELB, ANKRD20A3P, MYLK3, ATXN3, PARP15, FCRL5, KYNU, MORC4, HTRA4, CYP46A1, CCDC144A, ABCA9, PUS7L,
SFT2D2, SPATA6L, DYNAP, ALPK1, HNRNPA1P54, KCNB1, REXO1L1P, CYB5R5, DPY19L2P2, NEDD4, XRCC2, DDHD1, CFAP54, HLA-DQA1, ZNF37BP, ATP10B, EPPIN, BLOC1S6, DNAJC10, ABCC9, ORC4, WHAMMP3, OLA1P3, GALR1, RDH16,
MCF2L2, EFHC1, EFCAB6, LDHAL6CP, TTC34, CFLAR, SLC22A25, ANKRD20A19P, CECR7, GSTO2, CYP3A5, ZNF519, C2CD3, SHC4, OR10A3, TMEM45A, PKD1L2, ZNF445, EFCAB12, POU5F2, DELEC1, CCDC30, ZNF480, PEAK1, LCLAT1,
EFCAB3, ASPA, TOGARAM2, GPR137C, KIR3DX1, LPAL2, KIAA2012, UNC80, TCTN1, ROCK1P1, ALG11, KLRD1, CMSS1, GOLGA2P5, FAM221A, GLIPR1L2, SLC14A2, XAF1, PCSK5, MPV17L, TEX35, OR11A1, ZDHHC15, ANKRD36BP2, PPIAL4G,
CCDC90B, KCNE4, FAM111B, MTO1, PGBD2, CDC27P1, WHAMMP2, ASB4, DMAC2L, ANKLE1, EYS, CCDC144BP, ZNF280D, PRDM5, RILPL2, UGGT2, KLF8, HLA-L, ZNF583, PATE4, GK5, REV3L, OPHN1, SLFN12L, NPAP1,
MED9, NFX1, HSD17B2, CFAP92, METTL21A, ARHGAP28, TPTEP1, NEGR1, RPS6KA5, GNRHR2, SCART1, PPP5D1P, CSPG4P12, TMC2, GRAMD4P3, IQCF3, ZBTB37, OPRM1, KPNA5, ACBD7, ATP5F1AP10, AP4S1, TBC1D32, SLC35E3, DNM1P51,
CDKL5, ZNF26, HTN3, SUCLG2P4, USP33, L2HGDH, HYKK, TOR1AIP2, PPIP5K2, ZNF621, MGAT4C, GSG1, MBD5, RBM28, CA5B, LHFPL5, VPS13B, ZNF431, SMAD2, CEP43, GTF2IP7, CA5A, EPB41L4A, LINC00680, ANKEF1,
SULT1C5P, ZNF124, USP8, MMS22L, N4BP2L2, CCDC148, CNTNAP3B, AGO3, ZBTB8B, SFXN2, CNKSR3, FER, ZNF891, SLC27A5, SPEF2, FGGY, SHPRH, FAM120C, PRDM7, SBSPON, DRC8, APOL6, ARL17A, KANSL1L, INTS6,
ALG10B, SMG1, WFDC1, RPL23AP82, DLEU1, LRRC57, RILPL1, ZNF793, TMEM106B, MRPS5, KIF6, TFPI, ZNF675, ZNF200, REL, RAB6C-AS1, XKR9, MCFD2, FBXO48, TMEM192, ACADSB, ZNF333, POLR1HASP, ABCA6, ITPRID1,
ZDHHC11B, PDE12, ACSM2A, KCNC4, RAD51D, ZNF717, SLC35A3, BET1, FOXD4L5, RGPD5, IGSF5, FOXL2NB, ADAMTS16, KATNAL2, BEST3, FAR2P1, TPRXL, PLEKHA5, STK3, SLC9A4, ZNF774, NAPG, STARD8, CRYBB2P1, ZNF382
